# mating type determination

Organism: Dictyostelium discoideum
Source: Gene Ontology annotations
Aspect: biological process
Evidence codes: IMP mutant phenotype

Any process that establishes and transmits the specification of mating type upon an individual. Mating types are the equivalent in microorganisms of the sexes in higher organisms.

Genes annotated directly (1):
- DDB_G0289165 (hypothetical protein): acts upstream of or within, IMP PMID:21148389; IMP PMID:28879231

Identifier: GO:0007531
Parent terms: is a sex determination
